chromosome
Homo sapiens, Harmonizome dataset GO Cellular Component Annotations 2023

A structure composed of a very long molecule of DNA and associated proteins (e.g. histones) that carries hereditary information. (Gene Ontology, GO_0005694)

Link: http://amigo.geneontology.org/amigo/term/GO:0005694
Set type: cellular component
Association: gene-cellular component associations from curated gene annotations
Measurement: association by literature curation

Genes (165):
ANG, ATR, AURKC, BANF1, BAZ1A, BIRC5, BLM, BMS1, BOP1, BRCA1, BRIX1, BRME1, BYSL, C1orf146, CCDC137, CCDC86, CDCA2, CDCA5, CDYL, CENPB, CENPE, CENPH, CHAMP1, CHD1, CLOCK,
CNTD1, CTCF, CTCFL, DDX18, DDX21, DDX27, DMC1, DNTTIP1, DNTTIP2, DYRK1B, EBNA1BP2, EEF1AKMT3, ELL3, EMG1, EMX1, ERCC4, ESCO1, ESCO2, ESRRB, ETV4, EXOSC8, EXOSC9, FAAP20, FANCD2, FANCE,
FIGNL1, FMR1, FSAF1, FTSJ3, GET4, GNL3, GTF2B, H1-5, HDAC8, HMGA2, HMGB1, HMGB2, HNRNPU, HORMAD1, HORMAD2, HOXA13, HP1BP3, HSF2BP, IK, INSL6, INTS7, JUN, KAT7, KMT5A, KRR1,
L3MBTL1, LIG4, LLPH, LOC100133315, MACROH2A1, MAD2L2, MDC1, MKI67, MLH1, MPHOSPH10, MSH4, MYCL, NCAPD2, NCAPG, NIFK, NOC2L, NOL7, NOL8, NUCLEOLIN, PBRM1, PDS5A, PDS5B, PES1, PIN4, PINX1,
POLR1A, POLR1B, PPP1R7, PRR19, PUM3, RAD21, RAD21L1, RAD51, RAD51AP1, RBL2, RBM34, RCC1, RECQL, RECQL4, RECQL5, REPIN1, RHNO1, RPF2, RRP1, RRP1B, RSL1D1, SELENOO, SETD2, SETD7, SETMAR,
SETX, SHLD1, SHLD2, SHOC1, SIRT2, SMARCA5, SMARCE1, SMC1A, SMC2, SMC3, SMC5, SMC6, SPATA22, SPIDR, SPO11, STAG1, STAG2, SURF6, SYCE1, SYCE2, SYCE3, SYCP1, TERF2IP, TEX11, TEX12,
TOP1, TOP2A, TOPBP1, TP53TG5, TRAPPC13, TRIP13, UTP4, UTP6, UVSSA, WAPL, WRN, XRCC4, ZFX, ZNF202, ZNF276
